Organism: Homo sapiens
Source: KEA3, mentha library
Content: binding partners from mentha

Interacting proteins (53):
- ACTG1 (actin gamma 1)
- AKT1S1 (AKT1 substrate 1)
- ALG8 (ALG8 alpha-1,3-glucosyltransferase)
- APP (amyloid beta precursor protein)
- ATF1 (activating transcription factor 1)
- ATF2 (activating transcription factor 2)
- BAD (BCL2 associated agonist of cell death)
- CREB1 (cAMP responsive element binding protein 1)
- CREBBP (CREB binding lysine acetyltransferase)
- CRMP1 (collapsin response mediator protein 1)
- CSNK2B (casein kinase 2 beta)
- CTNNA3 (catenin alpha 3)
- DDAH2 (DDAH family member 2, ADMA-independent)
- DNAJC11 (DnaJ heat shock protein family (Hsp40) member C11)
- EGF (epidermal growth factor)
- EP300 (EP300 lysine acetyltransferase)
- ERH (ERH mRNA splicing and mitosis factor)
- ETV1 (ETS variant transcription factor 1)
- EZH2 (enhancer of zeste 2 polycomb repressive complex 2 subunit)
- FN1 (fibronectin 1)
- GPRASP2 (G protein-coupled receptor associated sorting protein 2)
- H1-1 (H1.1 linker histone, cluster member)
- H2BC21 (H2B clustered histone 21)
- H2BC3 (H2B clustered histone 3)
- H3C12 (H3 clustered histone 12)
- H3C13 (H3 clustered histone 13)
- H4C16 (H4 histone 16)
- HSP90AA1 (heat shock protein 90 alpha family class A member 1)
- HSP90AB1 (heat shock protein 90 alpha family class B member 1)
- IL17RB (interleukin 17 receptor B)
- ITSN1 (intersectin 1)
- MAP3K20 (mitogen-activated protein kinase kinase kinase 20)
- MAPK14 (mitogen-activated protein kinase 14)
- MAPT (microtubule associated protein tau)
- MBP (myelin basic protein)
- MDFIC (MyoD family inhibitor domain containing)
- NFKB1 (nuclear factor kappa B subunit 1)
- NR3C1 (nuclear receptor subfamily 3 group C member 1)
- NR4A1 (nuclear receptor subfamily 4 group A member 1)
- PDLIM1 (PDZ and LIM domain 1)
- PKM (pyruvate kinase M1/2)
- RAI1 (retinoic acid induced 1)
- RELA (RELA proto-oncogene, NF-kB subunit)
- RNF19A (ring finger protein 19A, RBR E3 ubiquitin protein ligase)
- ROBO2 (roundabout guidance receptor 2)
- RPA1 (replication protein A1)
- SMAD6 (SMAD family member 6)
- SMARCA4 (SWI/SNF related BAF chromatin remodeling complex subunit ATPase 4)
- SMARCB1 (SWI/SNF related BAF chromatin remodeling complex subunit B1)
- TXNDC11 (thioredoxin domain containing 11)
- UNC119 (unc-119 lipid binding chaperone)
- YWHAZ (tyrosine 3-monooxygenase/tryptophan 5-monooxygenase activation protein zeta)
- ZNF775 (zinc finger protein 775)

Kinase: RPS6KA5 (ribosomal protein S6 kinase A5)
